# Hermansky-Pudlak syndrome 2

Organism: Rattus norvegicus
Source: Rat Genome Database disease ontology annotations
Evidence codes: ISO sequence orthology; ISS sequence or structural similarity

A Hermansky-Pudlak syndrome that has material basis in homozygous or compound heterozygous mutation in the gene encoding the beta-3A subunit of the AP3 complex (AP3B1) on chromosome 5q14.1.

Genes annotated directly (2):
- Ap3b1 (adaptor related protein complex 3 subunit beta 1): ISO from CTD; ISO from OMIM; ISO from ClinVar PMID:11809908; 1 more
- Ap3d1 (adaptor related protein complex 3 subunit delta 1): ISO from ClinVar PMID:28492532; ISS from MouseDO

Identifier: DOID:0060540
Synonyms: Hermansky-Pudlak syndrome with neutropenia; HPS2; Platelet defects and oculocutaneous albinism
Parent terms: is a Hermansky-Pudlak syndrome
